positive regulation of protein sumoylation (GO:0033235)
Homo sapiens, miEAA, GO Annotations indirect mature

microRNAs (150):
hsa-miR-4467 hsa-miR-124-3p hsa-miR-19a-3p hsa-miR-6793-3p hsa-miR-661 hsa-miR-203a-5p hsa-miR-155-5p hsa-miR-6779-3p hsa-miR-5699-5p hsa-miR-4804-3p hsa-miR-103b hsa-miR-374a-5p hsa-miR-1224-5p hsa-miR-1229-3p hsa-miR-941 hsa-miR-4689 hsa-miR-423-5p hsa-miR-4716-5p hsa-miR-5683 hsa-miR-484 hsa-miR-1278 hsa-miR-10a-5p hsa-miR-1908-5p hsa-miR-129-2-3p hsa-miR-4686
hsa-miR-135b-5p hsa-miR-29b-3p hsa-miR-30a-5p hsa-miR-190a-3p hsa-miR-30e-5p hsa-miR-744-5p hsa-miR-30c-5p hsa-miR-6787-5p hsa-miR-889-3p hsa-miR-3116 hsa-miR-6783-5p hsa-miR-4719 hsa-miR-513c-3p hsa-miR-603 hsa-miR-3915 hsa-miR-4266 hsa-miR-7114-5p hsa-miR-129-1-3p hsa-miR-5011-5p hsa-miR-185-3p hsa-miR-7976 hsa-miR-424-5p hsa-miR-30d-5p hsa-miR-6848-3p hsa-miR-140-5p
hsa-miR-34a-5p hsa-miR-30b-5p hsa-miR-1203 hsa-miR-6829-5p hsa-miR-5580-3p hsa-miR-6074 hsa-miR-3941 hsa-miR-369-3p hsa-miR-4789-5p hsa-miR-26a-5p hsa-miR-206 hsa-miR-4767 hsa-miR-29b-1-5p hsa-miR-8485 hsa-miR-6815-3p hsa-miR-7108-3p hsa-miR-3184-5p hsa-miR-1307-3p hsa-miR-495-5p hsa-miR-5692b hsa-miR-125b-5p hsa-miR-199a-5p hsa-miR-340-5p hsa-miR-133a-3p hsa-miR-1183
hsa-miR-299-5p hsa-miR-4638-5p hsa-miR-6820-5p hsa-miR-3928-3p hsa-miR-4720-3p hsa-miR-6775-5p hsa-miR-374b-5p hsa-miR-197-3p hsa-miR-374c-5p hsa-miR-6733-5p hsa-miR-183-5p hsa-miR-6858-5p hsa-miR-6843-3p hsa-miR-302b-3p hsa-miR-4655-5p hsa-miR-4707-3p hsa-miR-324-5p hsa-miR-329-3p hsa-miR-125a-5p hsa-miR-3138 hsa-miR-18a-5p hsa-miR-6514-3p hsa-miR-4695-5p hsa-miR-1277-5p hsa-miR-4758-3p
hsa-miR-3651 hsa-miR-151a-3p hsa-miR-3153 hsa-miR-125a-3p hsa-miR-6894-3p hsa-miR-362-3p hsa-miR-21-5p hsa-miR-101-3p hsa-let-7a-2-3p hsa-miR-3691-3p hsa-miR-381-3p hsa-miR-324-3p hsa-miR-6816-3p hsa-miR-513b-5p hsa-miR-651-5p hsa-miR-181a-5p hsa-miR-26b-5p hsa-miR-22-3p hsa-miR-330-5p hsa-miR-4282 hsa-miR-513a-3p hsa-miR-615-3p hsa-miR-8072 hsa-miR-19b-3p hsa-miR-587
hsa-miR-9-5p hsa-miR-675-5p hsa-miR-100-5p hsa-miR-3171 hsa-miR-135a-5p hsa-let-7g-3p hsa-miR-1-3p hsa-miR-4779 hsa-miR-4789-3p hsa-miR-4423-5p hsa-miR-93-3p hsa-miR-3960 hsa-miR-4687-5p hsa-miR-604 hsa-miR-655-3p hsa-miR-6770-3p hsa-miR-5090 hsa-miR-3149 hsa-miR-5692c hsa-miR-3606-3p hsa-miR-99a-5p hsa-miR-6739-5p hsa-miR-4632-3p hsa-miR-4800-5p hsa-miR-663a
